HMG20B human tf ARCHS4 coexpression
Homo sapiens, Enrichr library ARCHS4 TFs Coexp

Set type: genes whose expression correlates most with the named gene across public RNA-seq samples
Resource: http://amp.pharm.mssm.edu/archs4

Genes (299):
ABCD1, ABHD16B, ACADVL, ADAM15, ADRM1, AGPAT2, AKT1, AKT1S1, ANAPC2, ANKRD52, AP1B1, AP1S1, AP2M1, AP5Z1, APH1A, ARF5, ARFGAP1, ARHGDIA, ARL6IP4, ARPC1B, ATAD3A, ATP13A1, ATP6AP1, ATXN2L, AURKAIP1,
BCAP31, BOP1, BST2, CALR, CAPN1, CAPN15, CAPNS1, CCDC124, CCDC85B, CDC37, CENPB, CERS2, CFL1, CHERP, CHST13, CHTF18, CHTF8, CIZ1, CLASRP, CLCN7, CLPTM1, CLUH, CNTROB, COPE, CORO1B,
CPSF1, CRTAP, CYB5R3, CYBA, CYC1, DAP, DAPK3, DAZAP1, DCAF15, DDX54, DNM2, DNPEP, DPP7, DRAP1, DUS1L, DUS3L, DYNC2I2, EDC4, EEF1D, EEF2, EIF3B, EIF3G, EIF4G1, EIF4H, EIF5A,
ELK1, ELOVL1, EMD, EML3, ERF, ERGIC1, FAM234A, FASTK, FBXW5, FLII, FPGS, FZR1, GAA, GALNT2, GANAB, GET3, GIPC1, GIPC3, GJD3, GNB2, GPAA1, GPS1, GPX4, GRINA, GTPBP6,
HDAC10, HDGF, HGH1, HGS, HM13, HNRNPUL1, HNRNPUL2-BSCL2, HSF1, HSPB1, IFRD2, INF2, INO80E, INPPL1, INTS1, IRAK1, IRF2BP1, KAZALD1, KDM5C, KHSRP, KLF16, KLHL17, LGALS3BP, LMAN2, LMF2, LMNA,
LRFN4, LRRC45, LZTS2, MACROH2A1, MAF1, MAFK, MAN1B1, MAP2K2, MAP3K11, MAZ, MBD3, MCRIP2, MEN1, METTL26, MFSD12, MGAT4B, MOGS, MPG, MRPL12, MRPL28, MRPL4, MRPS34, MTA1, MTA2, MYBBP1A,
MYDGF, NACC1, NAPRT, NCLN, NDOR1, NDUFV1, NECTIN2, NELFB, NENF, NIBAN2, NME2, NME4, NOC2L, NR1H2, NUCB1, OAZ1, OGFR, P4HB, PAQR4, PCNX3, PES1, PFKL, PFN1, PHLDA2, PIEZO1,
PIM3, PKM, PKN1, PKN3, PLOD3, PLXNB2, PNPLA6, POLD1, POLD2, POLR2E, POLRMT, PPAN, PPP1R14B, PPP1R35, PPP4C, PPP6R1, PRELID1, PRKCSH, PRPF19, PRRC2A, PRSS21, PSMD3, PTBP1, PTGES2, PTPA,
PTTG1IP, RAB1B, RAB35, RAB5C, RABL6, RALY, RAVER1, RBM42, RECQL4, REEP4, REPIN1, REXO1, RHOT2, RNF126, RNF40, RNH1, RPL8, RPS2, RPS6KA4, RPUSD1, RUSF1, SART1, SCAF1, SCAMP2, SCAND1,
SCAP, SCRIB, SCYL1, SDF4, SENP3, SF3A2, SF3B4, SH3GLB2, SLC16A3, SLC25A10, SLC25A6, SLC2A4RG, SLC35B2, SLC38A10, SLC39A7, SLC4A2, SLC52A2, SLC75A1, SMARCD2, SND1, SNRNP70, SNRPA, SREBF1, SRRT, SRSF9,
SSH3, SSNA1, STRN4, STUB1, SUMO3, SYDE1, SYNGR2, SZRD1, TAF10, TAF1C, TAF6L, TAGLN2, TALDO1, TAOK2, TBC1D9B, TBL3, TEKTIP1, TELO2, THEM6, THOC6, THOP1, TKT, TMED9, TMEM109, TMEM214,
TMEM250, TMEM259, TMUB1, TOMM40, TP53I13, TRABD, TRAF7, TRIM28, TRIP6, TSPAN4, TTLL12, TUFM, U2AF2, UBA1, UBALD1, UBE2M, UBE2S, USF2, USP5, VARS1, WDR46, XAB2, ZNF598, ZNF768
